Organism: Mus musculus
Source: Gene Ontology annotations
Aspect: biological process
Evidence codes: IBA biological aspect of ancestor; IDA direct assay; IEA electronic annotation; IGI genetic interaction; IMP mutant phenotype; ISO sequence orthology; ISS sequence or structural similarity; NAS non-traceable author statement; TAS traceable author statement

Genes annotated directly (70):
- Mbnl1 (muscleblind like splicing regulator 1): acts upstream of or within, IMP (results in development of skeletal musculature) PMID:16717059
- Myoz3 (myozenin 3): involved in, IBA
- Myl6b (myosin, light polypeptide 6B): involved in, TAS PMID:2304459
- Foxp2 (forkhead box P2): acts upstream of or within, IGI with Foxp1 (results in development of esophagus) PMID:17428829 | involved in, IBA
- Svil (supervillin): involved in, ISO
- Dmd (dystrophin, muscular dystrophy): acts upstream of or within, IGI with Myod1 (results in development of diaphragm) PMID:12895031; IMP PMID:16371353 | involved in, IBA
- Cdk5 (cyclin dependent kinase 5): acts upstream of or within, IDA PMID:9191048 | involved in, IEA
- Gpcpd1 (glycerophosphocholine phosphodiesterase 1): acts upstream of or within, IMP PMID:20576599
- Zbtb18 (zinc finger and BTB domain containing 18): involved in, IMP PMID:20059953
- Rtl1 (retrotransposon Gaglike 1): acts upstream of or within, IMP PMID:32878913 | involved in, IDA PMID:32878913; IMP PMID:32878913; IBA
- Myf6 (myogenic factor 6): acts upstream of or within, TAS PMID:1846704; IGI with Myf5 PMID:19531352; IMP PMID:7588068; IMP PMID:7720708 | involved in, IEA
- Hsd17b1 (hydroxysteroid (17-beta) dehydrogenase 1): acts upstream of or within, IMP PMID:29180785
- Meox2 (mesenchyme homeobox 2): acts upstream of or within, IMP (results in development of limb) PMID:10403250
- Skil (SKI-like proto-oncogene): involved in, ISO
- Popdc1 (popeye domain cAMP effector 1): involved in, ISS; IEA; ISO
- Rhoa (ras homolog family member A): acts upstream of or within, IDA (results in development of smooth muscle tissue) PMID:11877460
- Ep300 (E1A binding protein p300): acts upstream of or within, IMP PMID:14517256
- Vgll2 (vestigial like family member 2): acts upstream of or within, IDA PMID:14762206
- Synb (syncytin b): acts upstream of or within, IMP (occurs in male organism) PMID:27589388
- Cacna1s (calcium channel, voltage-dependent, L type, alpha 1S subunit): acts upstream of or within, IMP PMID:14300095; IMP PMID:14300096; IMP PMID:6500174; IMP PMID:7635187
- Mylpf: involved in, IMP PMID:17356007; IBA
- Mef2c (myocyte enhancer factor 2C): acts upstream of or within, IMP (results in development of skeletal muscle tissue) PMID:17786239
- Col6a1 (collagen, type VI, alpha 1): acts upstream of or within, IMP PMID:14625552; IMP PMID:19248115
- Nphs1 (nephrosis 1, nephrin): involved in, IMP PMID:19470472
- Myoz2 (myozenin 2): involved in, IDA (occurs in soleus muscle) PMID:15543153; IBA
- Eln (elastin): acts upstream of or within, IMP PMID:14614988
- Cav1 (caveolin 1, caveolae protein): acts upstream of or within, IMP (results in development of skeletal muscle tissue) PMID:17200204
- Six4 (sine oculis-related homeobox 4): acts upstream of or within, IGI with Six1 (results in development of forelimb) PMID:15788460 | involved in, IMP PMID:17592144
- Abcc9 (ATP-binding cassette, sub-family C member 9): acts upstream of or within, IMP PMID:19675276
- Myog (myogenin): acts upstream of or within, IDA PMID:14762206; TAS PMID:1846704 | involved in, IEA
- Sin3b (transcriptional regulator, SIN3B (yeast)): involved in, IDA PMID:10620510
- Myl6 (myosin, light polypeptide 6, alkali, smooth muscle and non-muscle): involved in, TAS PMID:2304459
- Vrk3 (vaccinia related kinase 3): involved in, IEA; ISO
- Met (met proto-oncogene, receptor tyrosine kinase): acts upstream of or within, IMP (results in development of limb) PMID:7651534; IMP (results in development of diaphragm) PMID:7651534; IMP (results in development of tongue muscle) PMID:7651534
- Hoxd9 (homeobox D9): acts upstream of or within, IGI with Hoxd10 (results in development of forelimb) PMID:10642795; IGI with Hoxd10 (results in development of hindlimb) PMID:10642795
- Mstn (myostatin): involved in, IBA
- Flnb (filamin, beta): acts upstream of or within, IDA PMID:11807098
- Asnsd1 (asparagine synthetase domain containing 1): acts upstream of or within, IMP PMID:32638637
- Cfl2 (cofilin 2, muscle): involved in, IMP PMID:24598388
- Pax7 (paired box 7): acts upstream of or within, IMP (results in development of skeletal musculature) PMID:11030621
- Fkrp (fukutin related protein): acts upstream of or within, IMP PMID:27109613; IMP PMID:29625576
- Myoz1 (myozenin 1): involved in, IMP PMID:18846255; IBA
- Hlx (H2.0-like homeobox): acts upstream of or within, IMP (results in development of diaphragm) PMID:8557196
- Tgfb1 (transforming growth factor, beta 1): acts upstream of or within, TAS PMID:1436033
- Myh14 (myosin, heavy polypeptide 14): involved in, IEA; ISO
- Myf5 (myogenic factor 5): acts upstream of or within, IGI with Myf6 PMID:19531352; IMP PMID:19531352; IGI with Myod1 (results in development of skeletal musculature) PMID:8269513 | involved in, IEA
- Cflar (CASP8 and FADD-like apoptosis regulator): involved in, IMP PMID:21364645
- Nfix (nuclear factor I/X): involved in, IMP PMID:26923583
- Selenon (selenoprotein N): acts upstream of or within, IMP PMID:28106121
- Ccnt2 (cyclin T2): involved in, IDA PMID:23060074
- Mettl21c (methyltransferase 21C, AARS1 lysine): acts upstream of or within, IMP PMID:24677265
- Six1 (sine oculis-related homeobox 1): acts upstream of or within, IGI with Six4 (results in development of forelimb) PMID:15788460 | involved in, IMP PMID:17592144
- Nf1 (neurofibromin 1): acts upstream of or within, IMP (results in development of shoulder) PMID:7926784; IMP (results in development of anterior abdominal wall muscle) PMID:7926784; IMP (results in development of eye skeletal muscle) PMID:7926784
- Nr2f2 (nuclear receptor subfamily 2, group F, member 2): acts upstream of or within, IMP (results in development of diaphragm) PMID:16251273
- Ero1a (endoplasmic reticulum oxidoreductase 1 alpha): acts upstream of or within, IMP PMID:28106121
- Mettl8 (methyltransferase 8, methylcytidine): acts upstream of or within, IDA PMID:15992539
- Plec (plectin): involved in, IMP (part of cardiac muscle cell development) PMID:9389647
- Msc (musculin): involved in, IBA
- Psma6 (proteasome subunit alpha 6): involved in, NAS PMID:10852819
- Fer1l6 (fer-1 like family member 6): involved in, ISS
- Arrdc2 (arrestin domain containing 2): acts upstream of or within, IDA PMID:38314723
- Srpk3 (serine/arginine-rich protein specific kinase 3): acts upstream of or within, IMP (results in development of skeletal musculature) PMID:16140986
- Hoxd10 (homeobox D10): acts upstream of or within, IGI with Hoxd9 (results in development of forelimb) PMID:10642795; IGI with Hoxd9 (results in development of hindlimb) PMID:10642795
- Col19a1 (collagen, type XIX, alpha 1): acts upstream of or within, IMP (results in development of esophagus skeletal muscle) PMID:15302855
- Myod1 (myogenic differentiation 1): acts upstream of or within, IDA PMID:12037571; IGI with Dmd (results in development of diaphragm) PMID:12895031; IDA PMID:14762206; TAS PMID:1846704; 2 more | involved in, IEA
- Foxp1 (forkhead box P1): acts upstream of or within, IGI with Foxp2 (results in development of esophagus) PMID:17428829
- Pitx2 (paired-like homeodomain transcription factor 2): acts upstream of or within, IMP (results in development of eye) PMID:10572050
- Vamp5 (vesicle-associated membrane protein 5): acts upstream of or within, IDA PMID:9725904
- Mapk14 (mitogen-activated protein kinase 14): acts upstream of or within, IMP (results in development of trunk somite) PMID:15890335
- Vps54 (VPS54 GARP complex subunit): involved in, IMP PMID:11403940

Genes annotated directly: involved in, IEA (4):
- Casq1 (calsequestrin 1)
- Hspa8 (heat shock protein family A (Hsp70) member 8)
- Neurl1a (neuralized E3 ubiquitin protein ligase 1A)
- Rcan1 (regulator of calcineurin 1)

Further genes annotated to more specific terms (91):
Ankrd2, Pmp22, Xk, Atf3, Large1, Egr1, Notch1, Acta1, Cops2, Plagl1, Fos, Foxn2, Sap30, Cav2, Stac3, Ski, Gata4, Lemd3, Dner, Rb1, Maff, Mef2d, Cdon, Cited2, Myom1,
Heyl, B4galnt2, Nupr1, Phox2b, Dmrta2, Crhr2, Smyd1, Snw1, Snhg15, Homer1, Gtf3c5, Pitx1, Med20, Scx, Lemd2, Zfp689, Pax3, Asb2, Egr2, Fktn, Eomes, Megf10, Spg11, Btg2, Ppp3cb,
Hivep3, Chrna1, Ppp3ca, Dll1, Ankrd1, Tcf21, Cntnap1, Wnt10b, Klhl41, Ark2n, Cntnap2, Gpx1, Mylk2, Eef2, Myc, Kel, Bin3, Nr4a1, Emd, Sox11, P2rx2, Klhl40, Myh15, Ppif, Ryr1,
Wnt3a, Nfatc3, Sox8, Myorg, Klf5, Bcl9l, Vax1, Foxl2, Pax5, Hmg20b, Hlf, Chrnd, Ankrd33, Bcl9, Lmod3, Smo

GO term: skeletal muscle tissue development
The developmental sequence of events leading to the formation of adult skeletal muscle tissue. The main events are: the fusion of myoblasts to form myotubes that increase in size by further fusion to them of myoblasts, the formation of myofibrils within their cytoplasm and the establishment of functional neuromuscular junctions with motor neurons. At this stage they can be regarded as mature muscle fibers.
Identifier: GO:0007519
Parent terms: is a striated muscle tissue development; part of skeletal muscle organ development
Child terms with annotated genes: extraocular skeletal muscle development (5); branchiomeric skeletal muscle development (3); skeletal muscle cell differentiation (70); skeletal muscle tissue growth (6); skeletal muscle fiber development (33)
